priapism
Rattus norvegicus, Rat Genome Database disease ontology annotations

A peripheral vascular disease characterized by blood trapped in the penis that is unable to drain.

Identifier: DOID:9286
Synonyms: mentulagra; priapisms
Parent terms: is a penile disease; is a peripheral vascular disease
Evidence codes: IEP expression pattern; ISO sequence orthology

Genes annotated directly (3):
- Bcl2 (BCL2, apoptosis regulator): IEP PMID:21085184
- F13a1 (coagulation factor XIII A1 chain): susceptibility, ISO PMID:17408468
- Mdm2 (MDM2 proto-oncogene): IEP PMID:21085184
